glial cell growth (GO:0042065)
Drosophila melanogaster, FlyEnrichr library GO Biological Process GeneRIF

Set type: genes linked to the term through PubMed papers that mention both

Genes (17):
192347, AMPKalpha, bdl, crb, Gfrl, Lapsyn, mav, mmy, myo, N, Notum, Ret, robo1, sli, spz3, tutl, wg
